# Pancytopenia

Organism: Homo sapiens
Source: Enrichr library GeDiPNet 2023
Set type: genes associated with a disease
Resource: http://gedipnet.bicnirrh.res.in/

Genes (101):
- ATR (ATR checkpoint kinase)
- BCOR (BCL6 corepressor)
- BRCA2 (BRCA2 DNA repair associated)
- BRIP1 (BRCA1 interacting DNA helicase 1)
- CALR (calreticulin)
- CIITA (class II major histocompatibility complex transactivator)
- COG6 (component of oligomeric golgi complex 6)
- COQ2 (coenzyme Q2, polyprenyltransferase)
- CPT2 (carnitine palmitoyltransferase 2)
- CSF3 (colony stimulating factor 3)
- DHFR (dihydrofolate reductase)
- DKC1 (dyskerin pseudouridine synthase 1)
- DNAJC21 (DnaJ heat shock protein family (Hsp40) member C21)
- EFL1 (elongation factor like GTPase 1)
- EPO (erythropoietin)
- EXOC3L2 (exocyst complex component 3 like 2)
- FANCA (FA complementation group A)
- FANCB (FA complementation group B)
- FANCC (FA complementation group C)
- FANCD2 (FA complementation group D2)
- FANCE (FA complementation group E)
- FANCF (FA complementation group F)
- FANCG (FA complementation group G)
- FANCI (FA complementation group I)
- FANCL (FA complementation group L)
- FANCM (FA complementation group M)
- FARSB (phenylalanyl-tRNA synthetase subunit beta)
- FIP1L1 (factor interacting with PAPOLA and CPSF1)
- FOXP3 (forkhead box P3)
- GATA2 (GATA binding protein 2)
- GBA1 (glucosylceramidase beta 1)
- HLA-DRB1 (major histocompatibility complex, class II, DR beta 1)
- IFNG (interferon gamma)
- IKZF1 (IKAROS family zinc finger 1)
- IRF2BP2 (interferon regulatory factor 2 binding protein 2)
- ITCH (itchy E3 ubiquitin protein ligase)
- ITK (IL2 inducible T cell kinase)
- IVD (isovaleryl-CoA dehydrogenase)
- JAK2 (Janus kinase 2)
- KRAS (KRas proto-oncogene, GTPase)
- LIG4 (DNA ligase 4)
- LMBRD1 (LMBR1 domain containing 1)
- MECOM (MDS1 and EVI1 complex locus)
- MMAA (metabolism of cobalamin associated A)
- MMAB (metabolism of cobalamin associated B)
- MOCOS (molybdenum cofactor sulfurase)
- MPL (MPL proto-oncogene, thrombopoietin receptor)
- MRPS7 (mitochondrial ribosomal protein S7)
- MTHFD1 (methylenetetrahydrofolate dehydrogenase, cyclohydrolase and formyltetrahydrofolate synthetase 1)
- MYSM1 (Myb like, SWIRM and MPN domains 1)
- NABP1 (nucleic acid binding protein 1)
- NHP2 (NHP2 ribonucleoprotein)
- NLRC4 (NLR family CARD domain containing 4)
- NPM1 (nucleophosmin 1)
- NRAS (NRAS proto-oncogene, GTPase)
- NUMA1 (nuclear mitotic apparatus protein 1)
- OSTM1 (osteoclastogenesis associated transmembrane protein 1)
- PALB2 (partner and localizer of BRCA2)
- PCCA (propionyl-CoA carboxylase subunit alpha)
- PCCB (propionyl-CoA carboxylase subunit beta)
- PML (PML nuclear body scaffold)
- PRF1 (perforin 1)
- PRKAR1A (protein kinase cAMP-dependent type I regulatory subunit alpha)
- PSTPIP1 (proline-serine-threonine phosphatase interacting protein 1)
- RAB27A (RAB27A, member RAS oncogene family)
- RAD51C (RAD51 paralog C)
- RARA (retinoic acid receptor alpha)
- RFX5 (regulatory factor X5)
- RFXANK (regulatory factor X associated ankyrin containing protein)
- RFXAP (regulatory factor X associated protein)
- RNASEH2A (ribonuclease H2 subunit A)
- RPL27A (ribosomal protein L27a)
- RUNX1 (RUNX family transcription factor 1)
- SAMD9L (sterile alpha motif domain containing 9 like)
- SBDS (SBDS ribosome maturation factor)
- SCARB2 (scavenger receptor class B member 2)
- SF3B1 (splicing factor 3b subunit 1)
- SH2D1A (SH2 domain containing 1A)
- SLC46A1 (solute carrier family 46 member 1)
- SLX4 (SLX4 structure-specific endonuclease subunit)
- SP110 (SP110 nuclear body protein)
- SRP54 (signal recognition particle 54)
- STAT3 (signal transducer and activator of transcription 3)
- STAT5B (signal transducer and activator of transcription 5B)
- STN1 (STN1 subunit of CST complex)
- TALDO1 (transaldolase 1)
- TBL1XR1 (TBL1X/Y related 1)
- TCIRG1 (T cell immune regulator 1, ATPase H+ transporting V0 subunit a3)
- TCN2 (transcobalamin 2)
- TERC (telomerase RNA component)
- TERT (telomerase reverse transcriptase)
- TET2 (tet methylcytosine dioxygenase 2)
- TNFRSF4 (TNF receptor superfamily member 4)
- TNFSF11 (TNF superfamily member 11)
- TP53 (tumor protein p53)
- TTR (transthyretin)
- UBE2T (ubiquitin conjugating enzyme E2 T)
- WRAP53 (WD repeat containing antisense to TP53)
- XIAP (X-linked inhibitor of apoptosis)
- XRCC4 (X-ray repair cross complementing 4)
- ZBTB16 (zinc finger and BTB domain containing 16)
